Gene set: APLNR
Species: Homo sapiens
Database: Enrichr library BioPlex 2017
Set type: proteins that physically interact with the named protein or belong to its complex
Resource: http://bioplex.hms.harvard.edu/

Genes (96):
ABCD1 ABHD17A ABHD17B ABHD18 ACAD10 ADCK1 AGPAT2 AGPAT5 AKR1D1 ALG8 ARF5 ARV1 ATL3 ATM ATP2B4 BDH1 BRAT1 BTAF1 C19orf25 CHPT1 COG2 COQ8B CPT2 DAGLB DEGS1
DNAAF5 DOLK DPY19L1 EBP ECPAS EDA ELOVL5 EXOC1 EXOC2 EXOC4 EXOC6 FANCA FASTKD1 GK GLMN GNL3L GPHRB HACD2 HIP1R INTS1 INTS12 INTS2 IPO11 JAK1 MCU
MCUB MDN1 METTL15 MT-CO1 MT-ND1 MTX1 MTX3 MZT2B NDC1 NR2F2 NR2F6 NUS1 OGG1 ORC5 PDK1 PDS5A PDS5B PDXDC1 PEX16 PTPN1 RAB3B RINT1 SFXN5 SLC25A23 SLC25A24
SLC25A46 SLC29A1 SLC33A1 SLC4A2 SLC5A3 SLC67A2 SPG7 THADA TMEM126B TMEM161B TMEM164 TTI2 TTK TUBB3 TUBGCP3 TUBGCP4 UFL1 XPO1 XPO7 XPR1 ZDHHC9
